amniotic cavity
Mus musculus, Alliance of Genome Resources curated wild-type expression

Identifier: EMAPA:16079
Parent terms: is a extraembryonic component cavity
Child terms with annotated genes: amniotic fluid (5)
Aspect: anatomical structure

Genes expressed here (1):
- Twist1 (twist basic helix-loop-helix transcription factor 1): (TS11, RNA in situ) PMID:7547472; (TS10, RNA in situ) PMID:7547472

Further genes annotated to more specific terms (5):
- Afp (alpha fetoprotein)
- Alb (albumin)
- Enpp2 (ectonucleotide pyrophosphatase/phosphodiesterase 2)
- Mdk (midkine)
- Sftpa1 (surfactant associated protein A1)
